Organism: Rattus norvegicus
Source: Reactome, Enrichment Map gene sets
Note: members projected from human orthologs

Genes (33):
Akt1, Akt2, Apc, Btrc, Cby1, Chd8, Ctbp1, Ctnnb1, Ctnnbip1, Hdac1, Lef1, Rps27a, Sox13, Sox17, Sox2, Sox3, Sox4, Sox6, Sox7, Sox9, Tcf7, Tcf7l1, Tcf7l2, Tle1, Tle2,
Tle3, Tle4, Ubb, Ubbl1, Ubc, Xiap, Xpo1, Ywhaz

Pathway: Deactivation of the beta-catenin transactivating complex
Identifier: R-RNO-3769402.1
